Organism: Bos taurus
Source: Gene Ontology annotations
Aspect: biological process
Evidence codes: IEA electronic annotation

Genes annotated directly (1):
- LARP7 (La ribonucleoprotein 7, transcriptional regulator): involved in, IEA

GO term: U6 2'-O-snRNA methylation
The posttranscriptional addition a methyl group to the 2'-oxygen atom of a nucleotide residue in an U6 snRNA molecule.
Identifier: GO:1990438
Parent terms: is a snRNA 2'-O-methylation
